ZNF414 (zinc finger protein 414)
Homo sapiens, ChEA3 tissue library, hematopoietic

Content: genes co-expressed with the factor in samples of this tissue

Co-expressed genes (300):
RP11-113I24.1, CTD-2521M24.4, AC006509.7, KLLN, PDGFA, RP1-217P22.2, OR4K6P, TRIM63, PATJ, CELF4, TRUB2, RP11-139G7.1, CXCL1P1, RP11-456A14.1, CLDN25, UBTFL3, EIF5P2, ELL2P3, PTGES3P5, RP11-44N17.2, SLITRK2, RP4-724P12.2, ST6GALNAC2P1, MARK2P4, SPEM2,
RP11-118H4.3, AF238378.7, RP11-79M21.3, MTCO2P5, RXFP3, RP11-667M19.5, RP11-223J15.2, OR5AL1, OR5AC2, WNT8A, RP11-561N12.8, DBX1, OR2AL1P, ADAM7, RP11-25D10.2, RP11-428I12.1, PIGPP4, RP4-666O22.3, OR4A18P, GDPGP1, RP11-810H18.1, AGTR2, RP11-616K6.1, RP11-787P24.4, PGAM1P13,
RP11-96F8.1, LYZL4, EFCAB10, LIPF, RP11-397K18.1, RSPH1, OR51A4, LRTM1, KRTAP2-2, GAPDHP15, GPR85, AC009274.6, OBSCN-AS1, VN1R4, RP11-1037D22.1, SDC3, LCE2B, BCDIN3D, CHST5, ZNF688, FTLP3, RP11-101E19.7, BTBD9, RP11-68D16.2, PRAMEF30P,
RP11-548K12.3, RP11-104H15.12, THAP12P4, MTHFD2P1, CAMK2B, AC060834.2, ACOT12, RP11-429A20.2, CROCCP3, ZNF556, NOP56P2, RP11-307A17.2, FAM90A27P, RP11-174C7.1, SRCIN1, SPATA4, POU2F3, YAP1P1, LPIN3, WIZP1, CFL1P8, SPOCD1, GJC1, FAM177A1, PPEF1,
RP11-339F13.2, MSX1, EMP2, LMO3, RP11-93O17.2, ZNF592, RP11-28B23.1, LLNLF-18A12.1, PPM1N, PCDHB1, EPPIN, GABBR2, RAB12, OLA1P1, CACNA1A, FADS3, PDLIM2, SFI1, HMGB3P27, KRTAP7-1, KRTAP13-4, ASIC5, RP11-440D17.2, NEUROD2, DMRT2,
LINC02210, OR10AG1, BSNDP4, CXCL14, CALHM4, HSD3BP1, RP11-195C7.2, HMGN1P14, HPRT1P3, CLN6, PCDHGA10, AC008914.1, RP1-188K17.2, CHN2, CA10, TRIM72, TXNDC12, CFAP54, IGHVII-62-1, GS1-388B5.8, RP11-529J17.5, AC005042.1, AC006499.9, AC007322.5, AC008622.1,
AC008641.1, AC011380.1, AC012363.1, AC016734.1, AC018902.1, AC022210.1, AC026449.1, AC055866.1, AC069499.1, AC073130.2, AC091304.1, AC098784.1, AC104581.1, AC105009.1, AC126407.1, AL049872.1, AL138751.1, AL158839.1, AL356135.1, AP001888.1, CR759815.1, CR847794.1, CT476828.15, CT476828.7, CT476828.8,
CTD-2031P19.4, GU182354.5, GU182358.3, HCG19P, IGHD1-1, IGHD1-14, IGHD1-20, IGHD1-26, IGHD1-7, IGHD1OR15-1A, IGHD1OR15-1B, IGHD2-21, IGHD4-11, IGHD4-17, IGHD4-23, IGHD4-4, IGHD4OR15-4A, IGHD4OR15-4B, IGHD5-12, IGHD5-18, IGHD5-24, IGHD5-5, IGHD5OR15-5A, IGHD5OR15-5B, IGHD6-13,
IGHD6-19, IGHD6-25, IGHD6-6, IGHD7-27, IGHV1OR16-2, IGHVIII-22-2, KRT18P53, NMTRS-TGA3-1, RP1-66C13.2, RP11-145M9.2, RP11-157B13.10, RP11-23E10.5, RP11-324E6.8, RP11-395E19.5, RP11-432M8.4, RP11-435I10.6, RP11-467N20.8, RP11-552E4.4, RP6-166C19.17, RP6-166C19.18, RP6-166C19.20, RP6-166C19.23, RPL41P5, TRBD1, TRDD1,
TRDD2, TRDD3, TSPY16P, USP9YP22, USP9YP24, WI2-1043J20.1, RP11-17E15.1, AC087651.1, FXYD6P3, RP11-627K11.5, TSPY21P, RP11-483E23.12, RP11-536P16.11, CH17-184J24.5, CTD-2057D4.2, AC087499.8, AC063956.1, AC063956.2, RP13-177J6.1, RP13-177J6.2, CT47A6, RP11-507A3.1, CTD-2579N5.4, RP11-105L10.1, TRAPPC2P9,
ELOCP13, RP11-42I10.3, RP11-485B17.12, RP1-37N7.7, RP5-1193P9.2, TSPY18P, TSPY19P, KRTAP9-11P, CYP3A137P, AC006335.10, CH17-223I5.7, RP4-608O15.3, DUX4L12, RP11-1236K1.11, AL135842.1, KRTAP5-14P, RP11-790L1.3, GU182354.3, AC010154.2, RP11-492L8.1, RPS20P22, CTB-147N14.7, AP000351.4, KSR1P1, PRAMEF28P,
RP11-568A7.1, REXO1L4P, RPS27AP14, RP11-153F5.2, RP5-1014O16.9, RP6-166C19.12, RP6-166C19.13, RP6-166C19.15, RP6-166C19.16, RP6-166C19.19, RP6-166C19.21, RP11-564H18.1, RP11-932O9.3, RP1-202I21.3, DYNAP, SLC25A1P2, GU182353.5, PLA2G12AP2, RP11-160K17.1, RP1-232L24.5, RP11-373F14.2, GU182355.5, ELOCP5, TRPM6, RP11-657G5.2
